Organism: Mus musculus
Source: miEAA, miRPathDB GO Cellular component mature

microRNAs (3):
- mmu-miR-33-5p
- mmu-miR-653-5p
- mmu-miR-151-5p

microRNA set: mitochondrion
